# resistance to tert-butyl hydroperoxide (part 3 of 3)

Organism: Schizosaccharomyces pombe
Source: PomBase single-locus phenotype annotations

An increased chemical resistance phenotype observed in the vegetative growth phase of the life cycle in which cells grow in the presence of a higher concentration of tert-butyl hydroperoxide (TBHP or t-BOOH) than normal.

Genes whose perturbation gives this phenotype, continued:
- bor1: bor1delta (deletion, cell growth assay) PMID:37787768
- wis1: wis1delta (deletion, cell viability assay) PMID:34984977
- dmc1: dmc1delta (deletion, cell growth assay) PMID:37787768
- SPOM_SPAC22H10.08 (uncharacterized protein): SPAC22H10.08delta (deletion, cell growth assay) PMID:37787768
- atg1802: atg1802delta (deletion, cell growth assay) PMID:37787768
- coa5: coa5delta (deletion, cell growth assay) PMID:37787768
- pca1: pca1delta (deletion, cell growth assay) PMID:37787768
- rev3: rev3delta (deletion, cell growth assay) PMID:37787768
- SPOM_SPCC16A11.03C: SPCC16A11.03cdelta (deletion, cell growth assay) PMID:37787768
- new15: new15delta (deletion, cell growth assay) PMID:37787768
- chl1: chl1delta (deletion, cell growth assay) PMID:37787768
- spp27: spp27delta (deletion, cell growth assay) PMID:37787768
- rec12 (DNA topoisomerase type II (DSB-forming) Rec12/Spo11): rec12delta (deletion, cell growth assay) PMID:37787768
- SPOM_SPCC330.07C: SPCC330.07cdelta (deletion, cell growth assay) PMID:37787768
- hri1: hri1delta (deletion, cell growth assay) PMID:37787768
- fmo1: fmo1delta (deletion, cell growth assay) PMID:37787768
- trs130: trs130delta (deletion, cell growth assay) PMID:37787768
- meu27: meu27delta (deletion, cell growth assay) PMID:37787768
- tif308: tif308delta (deletion, cell viability assay) PMID:34984977
- fft2: fft2delta (deletion, cell growth assay) PMID:37787768
- ice2: ice2delta (deletion, cell growth assay) PMID:37787768
- apl1: apl1delta (deletion, cell viability assay) PMID:34984977
- urg2 (uracil phosphoribosyltransferase): urg2delta (deletion, cell growth assay) PMID:37787768
- tea3: tea3delta (deletion, cell growth assay) PMID:37787768
- SPOM_SPBC19C2.10: SPBC19C2.10delta (deletion, cell growth assay) PMID:37787768
- uch1: uch1delta (deletion, cell growth assay) PMID:37787768
- mtl2: mtl2delta (deletion, cell growth assay) PMID:37787768
- mis20: mis20delta (deletion, cell growth assay) PMID:37787768
- pfl3: pfl3delta (deletion, cell growth assay) PMID:37787768
- SPOM_SPAC513.07: SPAC513.07delta (deletion, cell growth assay) PMID:37787768
- SPOM_SPBC405.03C: SPBC405.03cdelta (deletion, cell growth assay) PMID:37787768
- arg3: arg3delta (deletion, cell growth assay) PMID:37787768
- fzr3: fzr3delta (deletion, cell growth assay) PMID:37787768
- meu7: meu7delta (deletion, cell growth assay) PMID:37787768
- msy2: msy2delta (deletion, cell growth assay) PMID:37787768
- agn2: agn2delta (deletion, cell growth assay) PMID:37787768
- toc1: toc1delta (deletion, cell growth assay) PMID:37787768
- SPOM_SPCC4G3.12C: SPCC4G3.12cdelta (deletion, cell growth assay) PMID:37787768
- SPOM_SPBC3F6.01C: hpp5delta (deletion, cell growth assay) PMID:37787768
- rps2202: rps2202delta (deletion, cell growth assay) PMID:37787768
- hob3: hob3delta (deletion, cell growth assay) PMID:37787768
- doa10: doa10delta (deletion, cell growth assay) PMID:37787768
- lcp1: lcp1delta (deletion, cell growth assay) PMID:37787768
- cyp4: cyp4delta (deletion, cell growth assay) PMID:37787768
- gst3: gst3delta (deletion, cell growth assay) PMID:37787768
- mpd2: mpd2delta (deletion, cell growth assay) PMID:37787768
- mes1: mes1delta (deletion, cell growth assay) PMID:37787768
- arp1: arp1delta (deletion, cell growth assay) PMID:37787768
- SPOM_SPAC1B3.02C: SPAC1B3.02cdelta (deletion, cell growth assay) PMID:37787768
- mug33: mug33delta (deletion, cell growth assay) PMID:37787768
- SPOM_SPCC4G3.03: SPCC4G3.03delta (deletion, cell growth assay) PMID:37787768
- hsp3104: hsp3104delta (deletion, cell growth assay) PMID:37787768
- ppk24: ppk24delta (deletion, cell growth assay) PMID:37787768
- snf5: snf5delta (deletion, cell growth assay) PMID:37787768
- cue2: cue2delta (deletion, cell growth assay) PMID:37787768
- crp79: crp79delta (deletion, cell growth assay) PMID:37787768
- stm1: stm1delta (deletion, cell growth assay) PMID:37787768
- gst1: gst1delta (deletion, cell growth assay) PMID:37787768
- lnp1: lnp1delta (deletion, cell growth assay) PMID:37787768
- SPOM_SPCP20C8.01C: SPCP20C8.01cdelta (deletion, cell growth assay) PMID:37787768
- sty1: sty1delta (deletion, cell growth assay) PMID:18003976
- rtf2: rtf2delta (deletion, cell growth assay) PMID:37787768
- SPOM_SPBC1685.04: SPBC1685.04delta (deletion, cell growth assay) PMID:37787768
- arg6: arg6delta (deletion, cell growth assay) PMID:37787768
- bgs4: bgs4delta (deletion, cell growth assay) PMID:37787768
- spo5: spo5delta (deletion, cell growth assay) PMID:37787768
- gsf1: gsf1delta (deletion, cell growth assay) PMID:37787768
- tps3: tps3delta (deletion, cell growth assay) PMID:34984977; tps3delta (deletion, cell growth assay) PMID:37787768
- rad54: rad54delta (deletion, cell growth assay) PMID:37787768
- mak3: mak3delta (deletion, cell growth assay) PMID:37787768
- sea2: sea2delta (deletion, cell growth assay) PMID:37787768
- mca1: mca1delta (deletion, cell growth assay) PMID:37787768
- osh41 (oxysterol binding protein): osh41delta (deletion, cell growth assay) PMID:37787768
- SPOM_SPCC613.02 (transporter): SPCC613.02delta (deletion, cell growth assay) PMID:37787768
- SPOM_SPCPB1C11.02 (amino-acid permease): SPCPB1C11.02delta (deletion, cell growth assay) PMID:37787768
- pgt1: pgt1delta (deletion, cell growth assay) PMID:37787768
- knd1: knd1delta (deletion, cell growth assay) PMID:37787768
- rec14: rec14delta (deletion, cell growth assay) PMID:37787768
- ppa1: ppa1delta (deletion, cell growth assay) PMID:37787768
- hrp3 (CHD family chromatin remodeller Hrp3): hrp3delta (deletion, cell growth assay) PMID:37787768
- nts1: nts1delta (deletion, cell growth assay) PMID:37787768
- pom152: pom152delta (deletion, cell growth assay) PMID:37787768
- qcr9: qcr9delta (deletion, cell growth assay) PMID:37787768
- rhp7: rhp7delta (deletion, cell growth assay) PMID:37787768
- SPOM_SPAC3A12.06C (sodium/calcium exchanger): SPAC3A12.06cdelta (deletion, cell growth assay) PMID:37787768
- smp1: smp1delta (deletion, cell growth assay) PMID:37787768
- not11: not11delta (deletion, cell growth assay) PMID:37787768
- gmh3: gmh3delta (deletion, cell growth assay) PMID:37787768
- hrd302: hrd302delta (deletion, cell growth assay) PMID:37787768
- fra1: fra1delta (deletion, cell growth assay) PMID:37787768
- sei1: sei1delta (deletion, cell growth assay) PMID:37787768
- pac2: pac2delta (deletion, cell growth assay) PMID:37787768
- pom1: pom1delta (deletion, cell growth assay) PMID:37787768
- spf1: spf1delta (deletion, cell growth assay) PMID:37787768
- trt1: trt1delta (deletion, cell growth assay) PMID:37787768
- dbl8 (ATP-dependent RNA helicase Dbl8): dbl8delta (deletion, cell growth assay) PMID:37787768
- cyt1: cyt1delta (deletion, cell growth assay) PMID:37787768
- mrc1: mrc1delta (deletion, cell growth assay) PMID:37787768
- pyp1: pyp1delta (deletion, cell growth assay) PMID:37787768
- mot2: mot2delta (deletion, cell growth assay) PMID:37787768
- sgt2: sgt2delta (deletion, cell growth assay) PMID:37787768
- adn2: adn2delta (deletion, cell growth assay) PMID:37787768
- cyp9 (cyclophilin family peptidyl-prolyl cis-trans isomerase Cyp9): cyp9delta (deletion, cell growth assay) PMID:37787768
- pdc1: pdc1delta (deletion, cell growth assay) PMID:37787768
- vts1 (RNA hairpin-binding protein): vts1delta (deletion, cell growth assay) PMID:37787768
- ptf1: ptf1delta (deletion, cell growth assay) PMID:37787768
- SPOM_SPAC6G10.10C: SPAC6G10.10cdelta (deletion, cell growth assay) PMID:37787768
- pex11: pex11delta (deletion, cell growth assay) PMID:37787768
- mgr3: mgr3delta (deletion, cell growth assay) PMID:37787768
- hrp1: hrp1delta (deletion, cell growth assay) PMID:37787768
- ptc3: ptc3delta (deletion, cell growth assay) PMID:37787768
- SPOM_SPCC1620.12C: SPCC1620.12cdelta (deletion, cell growth assay) PMID:37787768
- nhp6: nhp6delta (deletion, cell growth assay) PMID:37787768
- adh8: adh8delta (deletion, cell growth assay) PMID:37787768
- chp2: chp2delta (deletion, cell growth assay) PMID:37787768
- mfm1: mfm1delta (deletion, cell growth assay) PMID:37787768
- grp1: grp1delta (deletion, cell growth assay) PMID:37787768
- bmt5: bmt5delta (deletion, cell growth assay) PMID:37787768
- snf30: snf30delta (deletion, cell growth assay) PMID:37787768
- cld1: SPAC6G10.03cdelta (deletion, cell growth assay) PMID:37787768
- rrp1: rrp1delta (deletion, cell growth assay) PMID:37787768
- meu6: meu6delta (deletion, cell growth assay) PMID:37787768
- dpe1: dpe1delta (deletion, cell growth assay) PMID:37787768
- avt5: avt5delta (deletion, cell growth assay) PMID:37787768
- med13: med13delta (deletion, cell growth assay) PMID:37787768
- oaa1: oaa1delta (deletion, cell growth assay) PMID:37787768
- tea1: tea1delta (deletion, cell growth assay) PMID:37787768
- spt6: spt6delta (deletion, cell growth assay) PMID:37787768
- bsd1: bsd1delta (deletion, cell growth assay) PMID:37787768
- rad1: rad1delta (deletion, cell growth assay) PMID:37787768
- snr1: snr1delta (deletion, cell growth assay) PMID:37787768
- pol4: pol4delta (deletion, cell growth assay) PMID:37787768
- png1: png1delta (deletion, cell growth assay) PMID:37787768
- fur4: fur4delta (deletion, cell growth assay) PMID:37787768
- glo1: glo1delta (deletion, cell growth assay) PMID:37787768
- gpd2: gpd2delta (deletion, cell viability assay) PMID:34984977
- ppk11: ppk11delta (deletion, cell growth assay) PMID:37787768
- mug86: mug86delta (deletion, cell growth assay) PMID:37787768
- she9: she9delta (deletion, cell growth assay) PMID:37787768
- rpp201: rpp201delta (deletion, cell growth assay) PMID:37787768
- pwi1: pwi1delta (deletion, cell growth assay) PMID:37787768
- got1: got1delta (deletion, cell growth assay) PMID:37787768
- mam4: mam4delta (deletion, cell growth assay) PMID:37787768
- SPOM_SPAC25B8.11: SPAC25B8.11delta (deletion, cell growth assay) PMID:37787768
- SPOM_SPBP19A11.02C: SPBP19A11.02cdelta (deletion, cell growth assay) PMID:37787768
- sdh3: sdh3delta (deletion, cell growth assay) PMID:37787768
- SPOM_SPAC5D6.04: SPAC5D6.04delta (deletion, cell growth assay) PMID:37787768
- utp20: utp20delta (deletion, cell growth assay) PMID:37787768
- ksp1: ksp1delta (deletion, cell growth assay) PMID:37787768
- cbh1: cbh1delta (deletion, cell growth assay) PMID:37787768
- SPOM_SPBC25B2.03: SPBC25B2.03delta (deletion, cell growth assay) PMID:37787768
- hht3: hht3delta (deletion, cell growth assay) PMID:37787768
- erm1 (metallopeptidase 1): erm1delta (deletion, cell viability assay) PMID:34984977
- rps901: rps901delta (deletion, cell growth assay) PMID:37787768
- SPOM_SPAC926.06C: SPAC926.06cdelta (deletion, cell growth assay) PMID:37787768
- SPOM_SPBP4H10.17C: SPBP4H10.17cdelta (deletion, cell growth assay) PMID:37787768
- mme1: mme1delta (deletion, cell growth assay) PMID:37787768
- pld1: pld1delta (deletion, cell growth assay) PMID:37787768
- vrp1 (verprolin): vrp1delta (deletion, cell growth assay) PMID:37787768
- thi2: thi2delta (deletion, cell growth assay) PMID:37787768
- gcv1: gcv1delta (deletion, cell growth assay) PMID:37787768
- llp1: llp1delta (deletion, cell growth assay) PMID:37787768
- clg1: clg1delta (deletion, cell viability assay) PMID:34984977
- vac14: vac14delta (deletion, cell growth assay) PMID:37787768
- yip11: yip11delta (deletion, cell growth assay) PMID:37787768
- lsd90: lsd90delta (deletion, cell growth assay) PMID:37787768
- pmr1: pmr1delta (deletion, cell growth assay) PMID:37787768
- wos2: wos2delta (deletion, cell growth assay) PMID:37787768
- ynd1: ynd1delta (deletion, cell growth assay) PMID:37787768
- ssm4: ssm4delta (deletion, cell growth assay) PMID:37787768
- cox20: cox20delta (deletion, cell growth assay) PMID:37787768
- SPOM_SPAC27E2.03C: ola1delta (deletion, cell viability assay) PMID:34984977
- SPOM_SPAC11E3.10: SPAC11E3.10delta (deletion, cell growth assay) PMID:37787768
- nap2: nap2delta (deletion, cell growth assay) PMID:37787768
- nst1: nst1delta (deletion, cell growth assay) PMID:37787768
- ndk1: ndk1delta (deletion, cell growth assay) PMID:37787768
- SPOM_SPAC1786.04: SPAC1786.04delta (deletion, cell growth assay) PMID:37787768
- SPOM_SPAC25G10.01 (mRNA splicing or mRNA surveillance facor): SPAC25G10.01delta (deletion, cell growth assay) PMID:37787768
- SPOM_SPBC215.06C: SPBC215.06cdelta (deletion, cell growth assay) PMID:37787768
- int6: int6delta (deletion, cell viability assay) PMID:34984977
- pka1: pka1delta (deletion, cell viability assay) PMID:34984977
- sfp1: sfp1delta (deletion, cell growth assay) PMID:37787768
- omh5: omh5delta (deletion, cell growth assay) PMID:37787768
- hsp20: hsp20delta (deletion, cell growth assay) PMID:37787768
- lon1: lon1delta (deletion, cell growth assay) PMID:37787768
- SPOM_SPCC16A11.15C: SPCC16A11.15cdelta (deletion, cell growth assay) PMID:37787768
- mok14: mok14delta (deletion, cell growth assay) PMID:37787768
- mxr1: mxr1delta (deletion, cell growth assay) PMID:37787768
- rad2: rad2delta (deletion, cell growth assay) PMID:37787768
- svf2: svf2delta (deletion, cell growth assay) PMID:37787768
- prs5: prs5delta (deletion, cell growth assay) PMID:37787768
- gyp1: gyp1delta (deletion, cell growth assay) PMID:37787768
- gdh2: gdh2delta (deletion, cell growth assay) PMID:37787768
- ubp9: ubp9delta (deletion, cell growth assay) PMID:37787768
- hsp16: hsp16delta (deletion, cell growth assay) PMID:37787768
- rpn10 (proteasome regulatory particle base subunit RPN10): rpn10delta (deletion, cell growth assay) PMID:37787768
- SPOM_SPAC18B11.09C: SPAC18B11.09cdelta (deletion, cell growth assay) PMID:37787768
- thi5: thi5delta (deletion, cell growth assay) PMID:37787768
- SPOM_SPAC11D3.15: oxp1delta (deletion, cell growth assay) PMID:37787768
- ebs1: esl1delta (deletion, cell growth assay) PMID:37787768
- SPOM_SPBC776.06C: SPBC776.06cdelta (deletion, cell growth assay) PMID:37787768
- SPOM_SPBC725.03: SPBC725.03delta (deletion, cell growth assay) PMID:37787768
- gst4: gst4delta (deletion, cell growth assay) PMID:37787768
- app1: app1delta (deletion, cell growth assay) PMID:37787768
- mtl3: mtl3delta (deletion, cell growth assay) PMID:37787768
- etf2: etf2delta (deletion, cell growth assay) PMID:37787768
- clr3: clr3delta (deletion, cell growth assay) PMID:37787768
- rmt3: rmt3delta (deletion, cell growth assay) PMID:37787768
- rpb9: rpb9delta (deletion, cell growth assay) PMID:37787768
- rga5: rga5delta (deletion, cell growth assay) PMID:37787768
- atg7: atg7delta (deletion, cell growth assay) PMID:37787768
- sil1: sil1delta (deletion, cell growth assay) PMID:37787768
- erv41: erv41delta (deletion, cell growth assay) PMID:37787768
- pan6: pan6delta (deletion, cell growth assay) PMID:37787768
- dms1: dms1delta (deletion, cell growth assay) PMID:37787768
- rsv1: rsv1delta (deletion, cell growth assay) PMID:37787768
- uch2: uch2delta (deletion, cell growth assay) PMID:37787768
- SPOM_SPBC713.07C: SPBC713.07cdelta (deletion, cell growth assay) PMID:37787768
- fml2: fml2delta (deletion, cell growth assay) PMID:37787768
- SPOM_SPBC16C6.01C (lysine methyltransferase): SPBC16C6.01cdelta (deletion, cell growth assay) PMID:37787768
- pof11: pof11delta (deletion, cell growth assay) PMID:37787768
- slt1: slt1delta (deletion, cell growth assay) PMID:37787768
- cps3: cps3delta (deletion, cell growth assay) PMID:37787768
- dpp1: dpp1delta (deletion, cell growth assay) PMID:37787768
- SPOM_SPBC30D10.05C: nre1delta (deletion, cell growth assay) PMID:37787768
- atg5: atg5delta (deletion, cell growth assay) PMID:37787768
- cul3: cul3delta (deletion, cell growth assay) PMID:37787768
- SPOM_SPBC21C3.14C (uncharacterized protein): SPBC21C3.14cdelta (deletion, cell growth assay) PMID:37787768
- pho7: pho7delta (deletion, cell growth assay) PMID:37787768
- ist2: ist2delta (deletion, cell growth assay) PMID:37787768
- puf1: puf1delta (deletion, cell growth assay) PMID:37787768
- SPOM_SPCC794.06: SPCC794.06delta (deletion, cell growth assay) PMID:37787768
- mlh1: mlh1delta (deletion, cell growth assay) PMID:37787768
- klf1: klf1delta (deletion, cell growth assay) PMID:37787768
- san1: san1delta (deletion, cell growth assay) PMID:37787768
- SPOM_SPBC28F2.05C: SPBC28F2.05cdelta (deletion, cell growth assay) PMID:37787768
- SPOM_SPAC227.17C: rea1delta (deletion, cell viability assay) PMID:34984977
- amk2: amk2delta (deletion, cell growth assay) PMID:37787768
- pil2: pil2delta (deletion, cell growth assay) PMID:37787768
- cta4: cta4delta (deletion, cell growth assay) PMID:37787768
- dpb4: dpb4delta (deletion, cell growth assay) PMID:37787768
- clr2: clr2delta (deletion, cell growth assay) PMID:37787768
- SPOM_SPAC2C4.08: SPAC2C4.08delta (deletion, cell growth assay) PMID:37787768
- pef1: pef1delta (deletion, cell viability assay) PMID:34984977; pef1delta (deletion, cell growth assay) PMID:37787768
- emp46: emp43delta (deletion, cell growth assay) PMID:37787768
- wtf11: wtf11delta (deletion, cell growth assay) PMID:37787768
- SPOM_SPAC222.13C: SPAC222.13cdelta (deletion, cell growth assay) PMID:37787768
- snx12: snx12delta (deletion, cell growth assay) PMID:37787768
- tvp15 (COPI-coated vesicle-associated protein): tvp15delta (deletion, cell growth assay) PMID:37787768
- pud1: pud1delta (deletion, cell growth assay) PMID:37787768
- SPOM_SPAC10F6.17C: ptc5delta (deletion, cell growth assay) PMID:37787768
- SPOM_SPAC30D11.14C: SPAC30D11.14cdelta (deletion, cell growth assay) PMID:37787768
- pib1 (ubiquitin-protein ligase E/phosphatidylinositol(3)-phosphate binding protein): pib1delta (deletion, cell growth assay) PMID:37787768
- aim21: aim21delta (deletion, cell growth assay) PMID:37787768
- SPOM_SPBC713.09 (uncharacterized protein): SPBC713.09delta (deletion, cell growth assay) PMID:37787768
- vps24: vps24delta (deletion, cell growth assay) PMID:37787768
- efc25: efc25delta (deletion, cell growth assay) PMID:37787768
- php5 (CCAAT-binding factor complex histone fold subunit Php5): php5delta (deletion, cell viability assay) PMID:34984977
- ppr4: ppr4delta (deletion, cell growth assay) PMID:37787768
- rnc1 (RNA-binding protein Rnc1): rnc1delta (deletion, cell growth assay) PMID:37787768
- hop1: hop1delta (deletion, cell growth assay) PMID:37787768
- SPOM_SPCC1020.07: SPCC1020.07delta (deletion, cell growth assay) PMID:37787768
- mug70 (protein mug70): mug70delta (deletion, cell growth assay) PMID:37787768
- mde5: mde5delta (deletion, cell growth assay) PMID:37787768
- rik1 (CLRC ubiquitin ligase complex WD repeat protein Rik1): rik1delta (deletion, cell growth assay) PMID:37787768
- efm2: efm2delta (deletion, cell growth assay) PMID:37787768
- snd301: snd301delta (deletion, cell growth assay) PMID:37787768
- mpd1 (thioredoxin family protein): mpd1delta (deletion, cell growth assay) PMID:37787768
- cyc1: cyc1delta (deletion, cell growth assay) PMID:37787768
- coa6: coa6delta (deletion, cell growth assay) PMID:37787768
- SPOM_SPCC1919.04: SPCC1919.04delta (deletion, cell growth assay) PMID:37787768
- ung1: ung1delta (deletion, cell growth assay) PMID:37787768
- SPOM_SPAC3G6.05: mpv17delta (deletion, cell viability assay) PMID:34984977
- SPOM_SPAC1834.10C: SPAC1834.10cdelta (deletion, cell growth assay) PMID:37787768
- bbc1: bbc1delta (deletion, cell growth assay) PMID:37787768
- SPOM_SPBC1778.03C: SPBC1778.03cdelta (deletion, cell growth assay) PMID:37787768
- pnu1: pnu1delta (deletion, cell growth assay) PMID:37787768
- mik1: mik1delta (deletion, cell growth assay) PMID:37787768
- rst2: rst2delta (deletion, cell growth assay) PMID:34984977
- mlo2: mlo2delta (deletion, cell growth assay) PMID:37787768
- mam1: mam1delta (deletion, cell growth assay) PMID:37787768
- ubp2: ubp2delta (deletion, cell growth assay) PMID:37787768
- slc1 (1-acylglycerol-3-phosphate O-acyltransferase Slc1): slc1delta (deletion, cell growth assay) PMID:37787768
- pek1: pek1delta (deletion, cell growth assay) PMID:37787768
- hfl1: hfl1delta (deletion, cell growth assay) PMID:37787768
- swi1: swi1delta (deletion, cell growth assay) PMID:37787768
- pet127: pet127delta (deletion, cell growth assay) PMID:37787768
- SPOM_SPAC4A8.14: SPAC4A8.14delta (deletion, cell growth assay) PMID:37787768
- pcl1: pcl1delta (deletion, cell growth assay) PMID:37787768
- atg9: atg9delta (deletion, cell growth assay) PMID:37787768
- hot13: hot13delta (deletion, cell growth assay) PMID:37787768
- SPOM_SPAC1805.10: ccz1delta (deletion, cell growth assay) PMID:37787768
- nrl1: nrl1delta (deletion, cell growth assay) PMID:37787768
- SPOM_SPBC21B10.09: SPBC21B10.09delta (deletion, cell growth assay) PMID:37787768
- eap1: eap1delta (deletion, cell growth assay) PMID:37787768
- met6: met6delta (deletion, cell growth assay) PMID:37787768
- mug128 (protein mug128): mug128delta (deletion, cell growth assay) PMID:37787768
- sec67: sec67delta (deletion, cell growth assay) PMID:37787768
- ppp16: ppp16delta (deletion, cell growth assay) PMID:37787768
- clr4: clr4delta (deletion, cell growth assay) PMID:37787768
- SPOM_SPBC18E5.14C: SPBC18E5.14cdelta (deletion, cell growth assay) PMID:37787768
- rum1: rum1delta (deletion, cell growth assay) PMID:37787768
- gpc1: gpc1delta (deletion, cell growth assay) PMID:37787768
- SPOM_SPAC1705.02: SPAC1705.02delta (deletion, cell growth assay) PMID:34984977; SPAC1705.02delta (deletion, cell growth assay) PMID:37787768
- trk1: trk1delta (deletion, cell growth assay) PMID:37787768
- SPOM_SPAC1071.09C: djc9delta (deletion, cell viability assay) PMID:34984977
- dld2: dld2delta (deletion, cell growth assay) PMID:37787768
- rod1: rod1delta (deletion, cell growth assay) PMID:37787768
- yea4: yea4delta (deletion, cell growth assay) PMID:37787768
- tif213: tif213delta (deletion, cell viability assay) PMID:34984977
- gid10: gid10delta (deletion, cell growth assay) PMID:37787768
- cox9: cox9delta (deletion, cell growth assay) PMID:37787768
- gde1: gde1delta (deletion, cell growth assay) PMID:37787768
- set10: set10delta (deletion, cell growth assay) PMID:37787768
- vps17: vps17delta (deletion, cell growth assay) PMID:37787768
- coq12: coq12delta (deletion, cell growth assay) PMID:37787768
- cmp7: cmp7delta (deletion, cell growth assay) PMID:37787768
- yih1: yih1delta (deletion, cell growth assay) PMID:37787768
- swi6: swi6delta (deletion, cell growth assay) PMID:37787768
- aar2: aar2delta (deletion, cell growth assay) PMID:37787768
- SPOM_SPBC8D2.18C: sah1delta (deletion, cell growth assay) PMID:37787768
- mib1: mib1delta (deletion, cell growth assay) PMID:37787768
- rhp42: rhp42delta (deletion, cell growth assay) PMID:37787768
- atg2: atg2delta (deletion, cell growth assay) PMID:37787768
- SPOM_SPBC24C6.09C: SPBC24C6.09cdelta (deletion, cell growth assay) PMID:37787768
- msh3: msh3delta (deletion, cell growth assay) PMID:37787768
- spg4: spg4delta (deletion, cell growth assay) PMID:37787768
- hhf3: hhf3delta (deletion, cell growth assay) PMID:37787768
- rps902: rps902delta (deletion, cell growth assay) PMID:37787768
- hut1: hut1delta (deletion, cell growth assay) PMID:37787768
- slx4: slx4delta (deletion, cell growth assay) PMID:37787768
- cyp3: cyp3delta (deletion, cell growth assay) PMID:37787768
- mug150: mug150delta (deletion, cell growth assay) PMID:37787768
- mbf1: mbf1delta (deletion, cell growth assay) PMID:37787768
- pqr1: pqr1delta (deletion, cell growth assay) PMID:37787768
- SPOM_SPAC922.03: SPAC922.03delta (deletion, cell growth assay) PMID:37787768
- SPOM_SPBC1709.16C: SPBC1709.16cdelta (deletion, cell growth assay) PMID:37787768
- SPOM_SPAC1687.17C (Der1 family protein): SPAC1687.17cdelta (deletion, cell growth assay) PMID:37787768
- abo2: abo2delta (deletion, cell growth assay) PMID:37787768
- oca2: oca2delta (deletion, cell growth assay) PMID:37787768
- SPOM_SPAC869.09: SPAC869.09delta (deletion, cell growth assay) PMID:37787768
- emp24: emp24delta (deletion, cell growth assay) PMID:37787768
- gyp3: gyp3delta (deletion, cell growth assay) PMID:37787768
- osr2: osr2delta (deletion, cell growth assay) PMID:37787768
- mpg2: mpg2delta (deletion, cell growth assay) PMID:37787768
- idn1 (gluconokinase): idn1delta (deletion, cell growth assay) PMID:37787768
- erg32: erg32delta (deletion, cell growth assay) PMID:37787768
- SPOM_SPBPB2B2.08: SPBPB2B2.08delta (deletion, cell growth assay) PMID:37787768
- rga9: rga9delta (deletion, cell growth assay) PMID:37787768
- SPOM_SPAC4G9.19: SPAC4G9.19delta (deletion, cell growth assay) PMID:37787768
- nxt1: nxt1delta (deletion, cell growth assay) PMID:37787768
- SPOM_SPAC11E3.14: SPAC11E3.14delta (deletion, cell growth assay) PMID:37787768
- pph3: pph3delta (deletion, cell growth assay) PMID:37787768
- def1: def1delta (deletion, cell growth assay) PMID:37787768
- eti1: eti1delta (deletion, cell growth assay) PMID:37787768
- ubp7: ubp7delta (deletion, cell growth assay) PMID:37787768
- gmf1: gmf1delta (deletion, cell growth assay) PMID:37787768
- SPOM_SPBC17A3.05C (J domain-containing protein): SPBC17A3.05cdelta (deletion, cell growth assay) PMID:37787768
- SPOM_SPBC2A9.03: SPBC2A9.03delta (deletion, cell growth assay) PMID:37787768
- rct1: rct1delta (deletion, cell growth assay) PMID:37787768
- SPOM_SPCC285.04: SPCC285.04delta (deletion, cell growth assay) PMID:37787768
- pku70: pku70delta (deletion, cell growth assay) PMID:37787768
- prm1: prm1delta (deletion, cell growth assay) PMID:37787768
- his7: his7delta (deletion, cell growth assay) PMID:37787768
- stb3: stb3delta (deletion, cell growth assay) PMID:37787768
- gcs2: gcs2delta (deletion, cell growth assay) PMID:37787768
- nup184: nup184delta (deletion, cell growth assay) PMID:37787768
- plg7: plg7delta (deletion, cell growth assay) PMID:37787768
- snd1: snd1delta (deletion, cell growth assay) PMID:37787768
- ubp4: ubp4delta (deletion, cell growth assay) PMID:37787768
- meu23: meu23delta (deletion, cell growth assay) PMID:37787768
- shy1: shy1delta (deletion, cell growth assay) PMID:37787768
- SPOM_SPBC15D4.13C: SPBC15D4.13cdelta (deletion, cell growth assay) PMID:37787768
- rqt2: rqt2delta (deletion, cell growth assay) PMID:37787768
- rpl29 (60S ribosomal protein eL29 RPL29): rpl29delta (deletion, cell growth assay) PMID:37787768
- ubi4: ubi4delta (deletion, cell growth assay) PMID:37787768
- rad8: rad8delta (deletion, cell growth assay) PMID:37787768
- poz1: poz1delta (deletion, cell growth assay) PMID:37787768
- SPOM_SPAC29E6.07 (uncharacterized protein): SPAC29E6.07delta (deletion, cell growth assay) PMID:37787768
- gid7 (WD repeat-containing protein): gid7delta (deletion, cell growth assay) PMID:37787768
- atg1: atg1delta (deletion, cell growth assay) PMID:37787768
- cox8: cox8delta (deletion, cell growth assay) PMID:37787768
- tri1: tri1delta (deletion, cell growth assay) PMID:37787768
- mtg1: mtg1delta (deletion, cell growth assay) PMID:37787768
- SPOM_SPBC1711.09C: SPBC1711.09cdelta (deletion, cell growth assay) PMID:37787768
- rhs1: rhs1delta (deletion, cell growth assay) PMID:37787768
- cbp4: cbp4delta (deletion, cell growth assay) PMID:37787768
- mug123: mug123delta (deletion, cell growth assay) PMID:37787768
- SPOM_SPBC577.11: SPBC577.11delta (deletion, cell growth assay) PMID:37787768
- rbm8: rbm8delta (deletion, cell growth assay) PMID:37787768
- pds5: pds5delta (deletion, cell growth assay) PMID:37787768
- apl3: apl3delta (deletion, cell viability assay) PMID:34984977
- SPOM_SPCC63.13: SPCC63.13delta (deletion, cell growth assay) PMID:37787768
- alg3: alg3delta (deletion, cell growth assay) PMID:37787768
- yip5: yip5delta (deletion, cell growth assay) PMID:37787768
- cts2: cts2delta (deletion, cell growth assay) PMID:37787768
- fas1: fas1delta (deletion, cell growth assay) PMID:37787768
- ppm2: ppm2delta (deletion, cell growth assay) PMID:37787768
- gcd1: gcd1delta (deletion, cell growth assay) PMID:37787768
- mde10: mde10delta (deletion, cell growth assay) PMID:37787768
- exg3 (cell wall glucan 1,3-beta-glucosidase Exg3): exg3delta (deletion, cell growth assay) PMID:37787768
- cdr1: cdr1delta (deletion, cell growth assay) PMID:37787768
- get4: get4delta (deletion, cell growth assay) PMID:37787768
- gid1: gid1delta (deletion, cell growth assay) PMID:37787768
- spd1: spd1delta (deletion, cell growth assay) PMID:37787768
- cbs2: cbs2delta (deletion, cell growth assay) PMID:37787768
- pyp3: pyp3delta (deletion, cell growth assay) PMID:37787768
- ftp105: hid1delta (deletion, cell growth assay) PMID:37787768

Identifier: FYPO:0003383
Synonyms: resistance to 2-methyl-prop-2-yl-hydroperoxide; resistance to t-BOOH; resistance to TBHP; resistance to tert-butyl hydroperoxide during vegetative growth; resistant to tert-butyl hydroperoxide
Parent terms: is a increased resistance to chemical during vegetative growth
